Organism: Homo sapiens
Source: miEAA, miRWalk GO mature

microRNAs (15):
- hsa-miR-30c-5p
- hsa-miR-1-3p
- hsa-miR-200c-3p
- hsa-let-7b-5p
- hsa-miR-188-5p
- hsa-miR-124-3p
- hsa-miR-21-5p
- hsa-miR-30e-5p
- hsa-miR-125b-5p
- hsa-miR-26b-5p
- hsa-miR-424-5p
- hsa-miR-324-5p
- hsa-miR-877-3p
- hsa-miR-10a-5p
- hsa-miR-24-3p

microRNA set: GO0019789 sumo ligase activity
